cellular response to sulfur starvation
Pseudomonas aeruginosa PAO1, Gene Ontology annotations

Any process that results in a change in state or activity of a cell (in terms of movement, secretion, enzyme production, gene expression, etc.) as a result of deprivation of sulfur.

Identifier: GO:0010438
Parent terms: is a cellular response to starvation
Aspect: biological process
Evidence codes: IBA biological aspect of ancestor

Genes annotated directly (3):
- PA3936 (taurine ABC transporter permease): involved in, IBA
- PA2327 (ABC transporter permease): involved in, IBA
- PA3448 (ABC transporter permease): involved in, IBA
